GO term: histone chaperone activity
Species: Nakaseomyces glabratus CBS 138
Database: Gene Ontology annotations
Description: Binding to and carrying a histone or a histone complex to unload or deposit it as a nucleosome. The histone can be newly synthesized or result from nucleosome disassembly (either spontaneously, or by a histone chaperone).
Identifier: GO:0140713
Synonyms: histone carrier activity
Parent terms: is a protein carrier activity
Child terms with annotated genes: H3-H4 histone complex chaperone activity (1); ATP-dependent histone chaperone activity (3)
Aspect: molecular function
Evidence codes: IEA electronic annotation

Genes annotated directly (2):
- CAGL0C03047g: enables, IEA
- CAGL0J07722g: enables, IEA

Further genes annotated to more specific terms (3):
CAGL0F05159g, CAGL0G00528g, CAGL0H06391g
